Organism: Homo sapiens
Source: Gene Ontology annotations
Aspect: biological process
Evidence codes: IEA electronic annotation; ISS sequence or structural similarity

Genes annotated directly (6):
- MYO9A (myosin IXA): involved in, ISS; IEA
- MACF1 (microtubule actin crosslinking factor 1): involved in, ISS
- NTNG2 (netrin G2): involved in, ISS; IEA
- NTNG1 (netrin G1): involved in, ISS; IEA
- MOV10 (Mov10 RNA helicase): involved in, ISS
- MFSD2A (MFSD2 lysolipid transporter A, lysophospholipid): acts upstream of, ISS (happens during neonate stage; part of brain development)

Further genes annotated to more specific terms (9):
WNT5A, FZD4, SPRY3, DVL1, DVL2, GRIP1, MAP3K13, DLG4, DVL3

GO term: regulation of neuron projection arborization
Any process that modulates the frequency, rate or extent of the process in which the anatomical structures of a neuron projection are generated and organized into branches.
Identifier: GO:0150011
Synonyms: regulation of neurite arborization; regulation of neurite branching; regulation of neuron projection branching
Parent terms: is a regulation of cell morphogenesis; is a regulation of cell projection organization
Regulates: regulates neuron projection arborization
Child terms with annotated genes: positive regulation of neuron projection arborization (8); negative regulation of neuron projection arborization (1)
